Disease: autosomal recessive nonsyndromic deafness 32
Species: Xenopus tropicalis
Database: Alliance of Genome Resources disease annotations
Description: An autosomal recessive nonsyndromic deafness that is characterized by prelingual onset with severe to profound, stable hearing loss and male infertility in some affected men that has material basis in mutation in the CDC14A gene on chromosome 1p21.2.
Identifier: DOID:0110491
Synonyms: autosomal recessive deafness 105; autosomal recessive deafness 32; autosomal recessive deafness 32, with or without immotile sperm; autosomal recessive nonsyndromic deafness 105; AUTOSOMAL RECESSIVE NONSYNDROMIC HEARING LOSS 32; CDC14A-RELATED CONDITION
Parent terms: is a autosomal recessive nonsyndromic deafness
Evidence codes: IEA electronic annotation

Associated genes (2):
- cdc14a (cell division cycle 14A): implicated via orthology, IEA based on CDC14 (Sce), CDC14A (Hsa), Cdc14a (Mmu)
- cdc14b (cell division cycle 14B): implicated via orthology, IEA based on CDC14 (Sce)
